# cardiac muscle cell apoptotic process (GO:0010659)

Organism: Rattus norvegicus
Source: miEAA, GO Annotations indirect mature

microRNAs (13):
rno-miR-1-3p, rno-miR-138-5p, rno-miR-140-5p, rno-miR-145-5p, rno-miR-181a-5p, rno-miR-200a-3p, rno-miR-290, rno-miR-30a-5p, rno-miR-30b-5p, rno-miR-30c-5p, rno-miR-34a-5p, rno-miR-93-5p, rno-miR-9a-5p
